GO term: pH-gated monoatomic ion channel activity
Species: Mus musculus
Database: Gene Ontology annotations
Description: Enables the transmembrane transfer of an inorganic ion by a channel that opens in response to a change in proton concentration (pH).
Identifier: GO:0160128
Synonyms: proton-gated ion channel activity
Parent terms: is a ligand-gated monoatomic ion channel activity
Child terms with annotated genes: pH-gated chloride channel activity (2); pH-gated sodium channel activity (2); pH-gated calcium channel activity (1)
Aspect: molecular function
Evidence codes: IDA direct assay; IEA electronic annotation; ISO sequence orthology; ISS sequence or structural similarity

Genes annotated directly (4):
- Asic1 (acid-sensing ion channel 1): enables, IDA PMID:21036899; IDA PMID:24247984; ISS; ISO; 1 more
- Asic3 (acid-sensing ion channel 3): enables, IEA; ISO
- Pkd1l3 (polycystic kidney disease 1 like 3): enables, IDA (has input calcium(2+); has output calcium(2+); has input sodium(1+); has output sodium(1+); has input potassium(1+)) PMID:18535624; IDA (has input calcium(2+); has output calcium(2+)) PMID:20406802; IDA PMID:34381056; ISS (has input sodium(1+); has output sodium(1+); has input potassium(1+); has output potassium(1+); has input magnesium(2+)); 2 more
- Pkd2l1 (polycystic kidney disease 2-like 1): enables, IDA (has input calcium(2+); has output calcium(2+)) PMID:16891422; IDA (has input calcium(2+); has output calcium(2+); has input sodium(1+); has output sodium(1+); has input potassium(1+)) PMID:18535624; IDA (has input calcium(2+); has output calcium(2+); has input sodium(1+); has output sodium(1+); has input potassium(1+)) PMID:19464260; ISS (has input sodium(1+); has output sodium(1+); has input potassium(1+); has output potassium(1+); has input magnesium(2+)); 2 more

Further genes annotated to more specific terms (3):
Aqp6, Asic2, Pacc1
